4-Hydroxypropofol
Homo sapiens, Harmonizome dataset HMDB Metabolites of Enzymes

Link: http://www.hmdb.ca/metabolites/HMDB14018
Set type: metabolite
Association: protein-metabolite associations by manual literature curation
Measurement: association by literature curation

Genes (21):
CYP1A1 CYP1A2 CYP1B1 CYP2A6 CYP2B6 CYP2C18 CYP2C19 CYP2C8 CYP2C9 CYP2D6 CYP2E1 CYP3A4 FAAH GABRB2 GABRB3 SCN2A SCN4A UGT1A1 UGT1A6 UGT1A8 UGT1A9
